decreased glutamate dehydrogenase (NADP+) activity during cellular response to iron ion starvation
Schizosaccharomyces pombe, PomBase single-locus phenotype annotations

A molecular function phenotype in which the observed rate of glutamate dehydrogenase activity using NAPD+ as a cofactor is decreased during a cellular response to iron ion starvation.

Identifier: FYPO:0005734
Synonyms: decreased glutamate dehydrogenase (NADP+) activity during iron ion starvation; decreased NAD(P)H-dependent glutamate dehydrogenase activity during cellular response to iron ion starvation; decreased NADP-GDH activity during cellular response to iron ion starvation
Parent terms: is a decreased glutamate dehydrogenase (NADP+) activity

Genes whose perturbation gives this phenotype (1):
- fep1 (Fe-sensing transcription factor Fep1): fep1delta (deletion, Enzyme assay data) PMID:20435771
